Organism: Homo sapiens
Source: DSigDB
Evidence: PubChem bioassay activity

Targets (5):
- AHR (aryl hydrocarbon receptor): Potency 3.3491 uM; AhR Potency (uM) 6.18872 uM
- AR (androgen receptor): Potency 16.9301 uM; Ratio Potency (uM) 20.5113 uM
- CYP19A1 (cytochrome P450 family 19 subfamily A member 1): Potency 13.3332 uM
- ESR1 (estrogen receptor 1): Potency 29.8493 uM; ER Potency (uM) 29.8493 uM
- TDP1 (tyrosyl-DNA phosphodiesterase 1): Potency 9.4411 uM; Potency 16.7889 uM

Compound: cannabinol
